Organism: Danio rerio
Source: Gene Ontology annotations
Aspect: biological process
Evidence codes: IBA biological aspect of ancestor; IEA electronic annotation

Genes annotated directly (4):
- med16 (mediator complex subunit 16): involved in, IBA
- med18: involved in, IBA
- med24 (mediator complex subunit 24): involved in, IBA
- sub1b (SUB1 regulator of transcription b): involved in, IEA

GO term: positive regulation of transcription initiation by RNA polymerase II
Any process that increases the rate, frequency or extent of a process involved in starting transcription from an RNA polymerase II promoter.
Identifier: GO:0060261
Synonyms: positive regulation of transcription initiation from RNA polymerase II promoter
Parent terms: is a positive regulation of transcription by RNA polymerase II; is a regulation of transcription initiation by RNA polymerase II; is a positive regulation of DNA-templated transcription initiation
Regulates: positively regulates transcription initiation at RNA polymerase II promoter
